ATM
Homo sapiens, miEAA, NPInter mature

microRNAs (69):
hsa-miR-1183, hsa-miR-1197, hsa-miR-1207-3p, hsa-miR-1228-3p, hsa-miR-1238-3p, hsa-miR-1252-5p, hsa-miR-125a-3p, hsa-miR-1279, hsa-miR-1304-5p, hsa-miR-137-3p, hsa-miR-1470, hsa-miR-149-3p, hsa-miR-181b-5p, hsa-miR-181d-5p, hsa-miR-182-3p, hsa-miR-188-3p, hsa-miR-18a-3p, hsa-miR-18b-3p, hsa-miR-1911-3p, hsa-miR-192-3p, hsa-miR-196a-3p, hsa-miR-215-5p, hsa-miR-218-2-3p, hsa-miR-22-3p, hsa-miR-299-3p,
hsa-miR-29b-1-5p, hsa-miR-29b-2-5p, hsa-miR-302c-3p, hsa-miR-3074-3p, hsa-miR-3133, hsa-miR-3135a, hsa-miR-3140-3p, hsa-miR-3143, hsa-miR-3144-5p, hsa-miR-3146, hsa-miR-3163, hsa-miR-323a-3p, hsa-miR-324-3p, hsa-miR-335-3p, hsa-miR-339-3p, hsa-miR-34c-3p, hsa-miR-362-3p, hsa-miR-374b-3p, hsa-miR-4273, hsa-miR-4275, hsa-miR-4296, hsa-miR-4316, hsa-miR-4322, hsa-miR-4330, hsa-miR-448,
hsa-miR-489-3p, hsa-miR-500b-5p, hsa-miR-509-3p, hsa-miR-513a-3p, hsa-miR-513c-5p, hsa-miR-515-3p, hsa-miR-519e-3p, hsa-miR-543, hsa-miR-548g-3p, hsa-miR-548o-3p, hsa-miR-552-3p, hsa-miR-558, hsa-miR-581, hsa-miR-584-5p, hsa-miR-623, hsa-miR-629-3p, hsa-miR-657, hsa-miR-764, hsa-miR-940
